Organism: Homo sapiens
Source: Harmonizome dataset HMDB Metabolites of Enzymes
Set type: metabolite
Association: protein-metabolite associations by manual literature curation
Measurement: association by literature curation

Genes (34):
- CEL (carboxyl ester lipase)
- MGLL (monoglyceride lipase)
- PNLIPRP1 (pancreatic lipase related protein 1)
- CPT2 (carnitine palmitoyltransferase 2)
- LPL (lipoprotein lipase)
- PNPLA3 (patatin like domain 3, 1-acylglycerol-3-phosphate O-acyltransferase)
- DGAT2 (diacylglycerol O-acyltransferase 2)
- LIPA (lipase A, lysosomal acid type)
- MOGAT3 (monoacylglycerol O-acyltransferase 3)
- LIPG (lipase G, endothelial type)
- APOB (apolipoprotein B)
- LIPE (lipase E, hormone sensitive type)
- SLC27A1 (solute carrier family 27 member 1)
- APOA4 (apolipoprotein A4)
- P4HB (prolyl 4-hydroxylase subunit beta)
- MTTP (microsomal triglyceride transfer protein)
- PNLIPRP2 (pancreatic lipase related protein 2 (gene/pseudogene))
- APOE (apolipoprotein E)
- CPT1A (carnitine palmitoyltransferase 1A)
- PNLIP (pancreatic lipase)
- LIPC (lipase C, hepatic type)
- DGAT1 (diacylglycerol O-acyltransferase 1)
- MOGAT1 (monoacylglycerol O-acyltransferase 1)
- APOA5 (apolipoprotein A5)
- PLB1 (phospholipase B1)
- MOGAT2 (monoacylglycerol O-acyltransferase 2)
- CD36 (CD36 molecule (CD36 blood group))
- APOC3 (apolipoprotein C3)
- CETP (cholesteryl ester transfer protein)
- CES1 (carboxylesterase 1)
- PNPLA4 (patatin like domain 4, phospholipase and triacylglycerol lipase)
- LIPF (lipase F, gastric type)
- CPT1B (carnitine palmitoyltransferase 1B)
- APOA1 (apolipoprotein A1)

Gene set: TG(22:0/20:5(5Z,8Z,11Z,14Z,17Z)/20:4(5Z,8Z,11Z,14Z))
Link: http://www.hmdb.ca/metabolites/HMDB46920
